Tyrosine kinases (TK)
Drosophila melanogaster, FlyBase gene groups

Identifier: FBgg0000221
Parent terms: subgroup of Protein kinases (PK)
Child terms with annotated genes: Receptor tyrosine kinases (RTK) (17); Non-receptor tyrosine kinases (NON-RTK) (12)

Receptor tyrosine kinases (RTK) (17):
Alk, btl, Cad96Ca, CG3277, Ddr, Egfr, Eph, htl, InR, Nrk, otk, Pvr, Ret, Ror, sev, Tie, tor

Non-receptor tyrosine kinases (NON-RTK) (12):
- Abl (Abl tyrosine kinase)
- Ack (Activated Cdc42 kinase)
- Ack-like (Activated Cdc42 kinase-like)
- Btk (Bruton tyrosine kinase)
- Csk (C-terminal Src kinase)
- Fak (Focal adhesion kinase)
- FER (FER tyrosine kinase)
- hop (hopscotch)
- Shark (SH2 ankyrin repeat kinase)
- Src42A (Src oncogene at 42A)
- Src64B (Src oncogene at 64B)
- Wee1 (Wee1 kinase)
